PMC182218__F2
Homo sapiens, Harmonizome dataset PFOCR Pathway Figure Associations 2024

Osteoblasts express components necessary for coordinating mineralization of ECM and phosphate handling by the kidney (Pathway Figure Optical Character Recognition, )

Study: PMC182218
Link: https://pfocr.wikipathways.org/figures/PMC182218__F2.html
Set type: pathway
Association: protein-pathway associations extracted from figures in published literature
Measurement: association by literature curation

Genes (8):
CTNNB1, PTH, LRP5, SFRP4, PHEX, FGF23, MEPE, LRP6
